Megascapheus umbrinus: curated Gene Ontology annotations
Source: UniProt-GOA
Evidence codes: ISS sequence or structural similarity

mitochondrial inner membrane (cellular component, GO:0005743)
- MT-CYB (Cytochrome b): located in, ISS
